# pancreas_Farrow09_5genes_TDPSvsPanc-1Cells.

Organism: Homo sapiens
Source: GeneSigDB
Tissue: Pancreas
Study organism: Human
Platform: Custom cDNA Array
Source paper: PMID 19726060, Figure4a1

FIG. 4a. Patterns of gene expression in TDPS vs panc-1 cells.  TDPS and panc-1 cells were grown under standard conditions and RNA isolated to perform microarray analysis and elucidate differential patterns of gene expression. Fold differences were calculated after background levels of expression were subtracted and intensity normalized for housekeeping gene expression.

Genes (5):
FGF2, MMP1, THBS1, THBS2, TIMP3
